Organism: Mus musculus (genes given as human orthologs)
Source: Harmonizome dataset MPO Gene-Phenotype Associations
Set type: phenotype
Association: gene-phenotype associations from phenotyping studies of knockout mice
Measurement: association by various assays depending on phenotype

Genes (1):
PXN

Set: absent cardiogenic plate
absence of the splanchnic mesodermal thickening which forms cranial and lateral to the developing neural plate; normally, angiogenic cell clusters (aka angioblastic cords) located in a horse-shoe shape configuration in the cardiogenic plate coalesce to form the right and left endocardial heart tubes which then fuse in cephalo-caudal direction to form a single primitive heart tube (Mammalian Phenotype Ontology, MP_0012499)
Link: http://www.informatics.jax.org/searches/Phat.cgi?id=MP:0012499
